# pancreatic A cell development

Organism: Canis lupus familiaris
Source: Gene Ontology annotations
Aspect: biological process
Evidence codes: IEA electronic annotation

The process whose specific outcome is the progression of a pancreatic A cell over time, from its formation to the mature structure. A pancreatic A cell is a cell in the pancreas that secretes glucagon.

Genes annotated directly (1):
- PAX6 (paired box 6): involved in, IEA

Identifier: GO:0003322
Synonyms: pancreatic alpha cell development
Parent terms: is a epithelial cell development; part of pancreatic A cell differentiation
